Organism: Homo sapiens
Source: SMPDB, Enrichment Map gene sets

Genes (22):
- ABAT (4-aminobutyrate aminotransferase)
- ALDH4A1 (aldehyde dehydrogenase 4 family member A1)
- ALDH5A1 (aldehyde dehydrogenase 5 family member A1)
- CAD (carbamoyl-phosphate synthetase 2, aspartate transcarbamylase, and dihydroorotase)
- CPS1 (carbamoyl-phosphate synthase 1)
- EARS2 (glutamyl-tRNA synthetase 2, mitochondrial)
- GAD1 (glutamate decarboxylase 1)
- GCLC (glutamate-cysteine ligase catalytic subunit)
- GCLM (glutamate-cysteine ligase modifier subunit)
- GFPT1 (glutamine--fructose-6-phosphate transaminase 1)
- GLS2 (glutaminase 2)
- GLUD1 (glutamate dehydrogenase 1)
- GLUL (glutamate-ammonia ligase)
- GMPS (guanosine monophosphate synthase)
- GNPNAT1 (glucosamine-phosphate N-acetyltransferase 1)
- GOT2 (glutamic-oxaloacetic transaminase 2)
- GPT (glutamic--pyruvic transaminase)
- GSR (glutathione-disulfide reductase)
- GSS (glutathione synthetase)
- NAGK (N-acetylglucosamine kinase)
- PPAT (phosphoribosyl pyrophosphate amidotransferase)
- QARS1 (glutaminyl-tRNA synthetase 1)

Pathway: Succinic Semialdehyde Dehydrogenase Deficiency
Identifier: SMP0000567
